Organism: Mus musculus
Source: Gene Ontology annotations
Aspect: biological process
Evidence codes: IMP mutant phenotype

Genes annotated directly (1):
- Egr2 (early growth response 2): acts upstream of or within, IMP (results in formation of rhombomere 5) PMID:7903221

GO term: rhombomere 5 formation
The process that gives rise to rhombomere 5. This process pertains to the initial formation of a structure from unspecified parts. Rhombomeres are transverse segments of the developing rhombencephalon. Rhombomeres are lineage restricted, express different genes from one another, and adopt different developmental fates. Rhombomeres are numbered in anterior to posterior order.
Identifier: GO:0021666
Parent terms: is a rhombomere formation; part of rhombomere 5 morphogenesis
